Organism: Mus musculus
Source: miEAA, miRPathDB GO Biological process mature

microRNAs (1):
mmu-miR-16-5p

microRNA set: regulation of mitochondrion organization
